# plastid (part 1 of 2)

Organism: Arabidopsis thaliana
Source: Gene Ontology annotations
Aspect: cellular component
Further genes annotated only to more specific terms: 4693
Evidence codes: HDA high-throughput direct assay; IBA biological aspect of ancestor; IDA direct assay; IEA electronic annotation; ISS sequence or structural similarity; NAS non-traceable author statement; TAS traceable author statement

Any member of a family of organelles found in the cytoplasm of plants and some protists, which are membrane-bounded and contain DNA. Plant plastids develop from a common type, the proplastid.

Genes annotated directly (945):
- AT3G18420: located in, HDA PMID:22923678
- DEG8: located in, HDA PMID:28887381
- AT5G63180: located in, HDA PMID:28887381
- AT5G39080: located in, HDA PMID:28887381
- psbF: located in, HDA PMID:28887381
- AT5G23900: located in, HDA PMID:28887381
- VPS20.1: located in, HDA PMID:28887381
- OXP1: located in, HDA PMID:28887381
- CYP96A4: located in, HDA PMID:28887381
- AT5G13780: located in, HDA PMID:28887381
- CBL2: located in, HDA PMID:28887381
- CRLK2: located in, HDA PMID:28887381
- PSAN: located in, HDA PMID:28887381
- CAM6: located in, HDA PMID:28887381
- BAG7: located in, HDA PMID:28887381
- RAN-1: located in, HDA PMID:28887381
- AT5G58030: located in, HDA PMID:28887381
- AT5G22580: located in, HDA PMID:28887381
- WPP1: located in, HDA PMID:28887381
- AT5G39410: located in, HDA PMID:28887381
- AT1G64190: located in, HDA PMID:22923678; IDA PMID:26941195
- c-NAD-MDH3: located in, HDA PMID:28887381
- AT5G61970: located in, HDA PMID:28887381
- AT4G22240: located in, IDA PMID:32075863
- GLU2: located in, HDA PMID:22923678
- ERF1-1: located in, HDA PMID:28887381
- STR16: located in, HDA PMID:28887381
- CB5-E: located in, HDA PMID:28887381
- HMA1: located in, HDA PMID:22923678
- RAN3: located in, HDA PMID:28887381
- RAD52-2: is active in, IBA | located in, HDA PMID:28887381
- AT5G55125: located in, HDA PMID:28887381
- SNRK2.5: located in, HDA PMID:28887381
- AT5G65950: located in, HDA PMID:28887381
- AT5G27850: located in, HDA PMID:28887381
- AT3G17800: is active in, IBA | located in, IDA PMID:35065075
- GAMMA CA3: located in, HDA PMID:28887381
- AT5G17000: located in, HDA PMID:28887381
- AT5G42740: located in, HDA PMID:28887381
- TOM20-4: located in, HDA PMID:28887381
- Tudor2: located in, HDA PMID:28887381
- EDS5 (MATE efflux family protein): located in, HDA PMID:22923678
- SULA: located in, IDA PMID:15208387
- BXL1: located in, HDA PMID:28887381
- SNX2a: located in, HDA PMID:28887381
- AT5G26360: located in, HDA PMID:28887381
- HDS: located in, HDA PMID:28887381
- HSP81-3: located in, HDA PMID:28887381
- TGG1: located in, HDA PMID:28887381
- RAN2: located in, HDA PMID:28887381
- PYL1: located in, HDA PMID:28887381
- PHT4;5: located in, IDA PMID:18086223
- CBL9: located in, HDA PMID:28887381
- HEMA2: located in, HDA PMID:21908688
- ASP3: located in, IDA PMID:7894512
- AMK2: located in, HDA PMID:28887381
- HCF106: located in, HDA PMID:28887381
- CAC1: located in, HDA PMID:22923678
- AT3G56330: located in, HDA PMID:21908688
- AT5G39000: located in, HDA PMID:28887381
- AT5G51510: located in, HDA PMID:28887381
- AT3G27360: located in, HDA PMID:28887381
- DGL1: located in, HDA PMID:28887381
- AT3G45030: located in, HDA PMID:28887381
- ndhE (NADH dehydrogenase subunit 4L): located in, HDA PMID:28887381; IEA
- RCP1: located in, HDA PMID:28887381
- CLPB3: located in, HDA PMID:28887381
- PSL4: located in, HDA PMID:28887381
- OWL1: located in, HDA PMID:22923678
- AT5G28740 (Tetratricopeptide repeat (TPR)-like superfamily protein): located in, HDA PMID:28887381
- rps3: located in, HDA PMID:28887381
- AT5G08540: located in, HDA PMID:22923678
- AT5G47190: located in, HDA PMID:28887381
- ASP5: located in, IDA PMID:9535706
- GLR3.4 (glutamate receptor 3.4): located in, IDA PMID:21110940
- AT5G39730: located in, HDA PMID:28887381
- GSTT3: located in, HDA PMID:28887381
- FD3: located in, HDA PMID:21908688
- TRX3: located in, HDA PMID:28887381
- TGG2: located in, HDA PMID:28887381
- AT1G33810: located in, HDA PMID:22923678
- AT3G22150: located in, IDA PMID:25585673; IEA
- SAMTL: located in, HDA PMID:22923678
- ERS: located in, HDA PMID:28887381
- RPS11-BETA: located in, HDA PMID:28887381
- AT5G52450: located in, HDA PMID:28887381
- atpI: located in, HDA PMID:28887381
- EIF2 BETA: located in, HDA PMID:28887381
- NMT1: located in, HDA PMID:28887381
- SUMO2: located in, HDA PMID:28887381
- AT5G13430: located in, HDA PMID:28887381
- AT5G15700: located in, HDA PMID:28887381
- AT5G12110: located in, HDA PMID:28887381
- RABA5a: located in, HDA PMID:28887381
- AT5G35160: located in, HDA PMID:28887381
- ALP (aleurain-like protease): located in, HDA PMID:28887381
- AT5G23110: located in, HDA PMID:28887381
- AT5G47180: located in, HDA PMID:28887381
- rps12: located in, HDA PMID:28887381
- AARE: located in, IDA PMID:36650210
- AT5G35100 (Cyclophilin-like peptidyl-prolyl cis-trans isomerase family protein): located in, HDA PMID:28887381
- ARC6 (Chaperone DnaJ-domain superfamily protein): located in, HDA PMID:22923678; HDA PMID:28887381
- TUA3: located in, HDA PMID:28887381
- ATNTT2: located in, HDA PMID:22923678
- AT3G24506 (uncharacterized protein): located in, HDA PMID:21908688
- AT5G64270: located in, HDA PMID:28887381
- AT5G22440: located in, HDA PMID:28887381
- SPS2: located in, IDA PMID:15653808; IEA
- SFR2: located in, HDA PMID:22923678
- AT5G16980: located in, HDA PMID:28887381
- UVR8 (Regulator of chromosome condensation (RCC1) family protein): located in, HDA PMID:28887381
- SVL1: located in, HDA PMID:28887381
- ATH13: located in, HDA PMID:28887381
- AT5G20500: located in, HDA PMID:28887381
- CaS: located in, HDA PMID:28887381
- SQD2 (sulfoquinovosyldiacylglycerol 2): located in, HDA PMID:22923678
- AT5G60160: located in, HDA PMID:28887381
- AT5G53850: located in, HDA PMID:28887381
- AT5G35180: located in, HDA PMID:28887381
- AT5G57860: located in, HDA PMID:28887381
- AT5G66860: located in, HDA PMID:28887381
- CHR17: located in, HDA PMID:28887381
- FQR1: located in, HDA PMID:28887381
- SAD1: located in, HDA PMID:28887381
- AT5G64460: located in, HDA PMID:28887381
- CUE1: located in, HDA PMID:22923678
- PBB2: located in, HDA PMID:28887381
- LPA2 (low psii accumulation2): located in, HDA PMID:28887381
- AT5G42070: located in, HDA PMID:28887381
- FIB: located in, IDA PMID:32075863
- AT5G50000: located in, HDA PMID:28887381
- AT5G03030: located in, IDA PMID:36438081; IEA
- RAB1A (RAB GTPase homolog 1A): located in, HDA PMID:28887381
- AT5G37360: located in, HDA PMID:28887381
- PSAT: located in, HDA PMID:22923678
- MAP65-1: located in, HDA PMID:28887381
- AT5G20000: located in, HDA PMID:28887381
- rps7: located in, HDA PMID:28887381
- SDH2-2: located in, HDA PMID:28887381
- AT5G27470: located in, HDA PMID:28887381
- AT5G22780: located in, HDA PMID:28887381
- AT5G48570: located in, HDA PMID:28887381
- CDS5: located in, IDA PMID:20442275; HDA PMID:22923678
- NAD9: located in, HDA PMID:28887381
- AT5G20060: located in, HDA PMID:28887381
- OEP16-1: located in, HDA PMID:22923678
- AT1G22410 (Class-II DAHP synthetase family protein): located in, HDA PMID:22923678
- CLT2: located in, IDA PMID:20080670
- PFD5: located in, HDA PMID:28887381
- AT5G46430: located in, HDA PMID:28887381
- LACS7 (long-chain acyl-CoA synthetase 7): located in, HDA PMID:28887381
- AT5G49770: located in, HDA PMID:28887381
- ERD1 (Clp ATPase): located in, HDA PMID:28887381
- SIR: located in, TAS PMID:9661674; IEA
- TUB6: located in, HDA PMID:28887381
- AT3G06310: located in, HDA PMID:22923678
- AGD9: located in, HDA PMID:28887381
- CDF1: located in, HDA PMID:22923678; HDA PMID:28887381
- AAE15: located in, IDA PMID:16262711; HDA PMID:22923678
- AT5G12470: located in, HDA PMID:22923678; HDA PMID:28887381
- AT5G52650: located in, HDA PMID:28887381
- TUA5: located in, HDA PMID:28887381
- FRO7: located in, HDA PMID:28887381
- ARFA1B: located in, HDA PMID:28887381
- emb2734: located in, HDA PMID:28887381
- AT5G19940: located in, HDA PMID:28887381
- AT5G46020: located in, HDA PMID:28887381
- EMB3143: located in, HDA PMID:28887381
- AT5G24165: located in, HDA PMID:28887381
- VDAC4: located in, HDA PMID:28887381
- RBOHD: located in, HDA PMID:28887381
- CYS1 (cystatin-1): located in, HDA PMID:28887381
- emb1441 (zinc knuckle (CCHC-type) family protein): located in, HDA PMID:28887381
- CLT3 (CRT (chloroquine-resistance transporter)-like transporter 3): located in, IDA PMID:20080670
- ABCI15: located in, HDA PMID:22923678
- HTB4: located in, HDA PMID:28887381
- AT5G55220: located in, HDA PMID:28887381
- TOC75-III: located in, HDA PMID:22923678
- APK4: located in, TAS PMID:19903478
- TIC110 (translocon at the inner envelope membrane of chloroplasts 110): located in, HDA PMID:22923678
- Hsp81.4: located in, HDA PMID:28887381
- ORP3C (OSBP(oxysterol binding protein)-related protein 3C): located in, HDA PMID:28887381
- RPP8: located in, HDA PMID:28887381
- GRF5: located in, HDA PMID:28887381
- ARLA1A: located in, HDA PMID:28887381
- AT5G18380: located in, HDA PMID:28887381
- PGLP1: located in, HDA PMID:28887381
- AT5G55660: located in, HDA PMID:28887381
- AT3G60750: located in, HDA PMID:22923678
- ALDH12A1: located in, HDA PMID:28887381
- AT5G65620: located in, HDA PMID:28887381
- FC1: located in, HDA PMID:22923678
- HDH: located in, HDA PMID:28887381
- LARP1a: located in, HDA PMID:28887381
- AT5G38890: located in, HDA PMID:28887381
- AT5G24650 (Mitochondrial import inner membrane translocase subunit Tim17/Tim22/Tim23 family protein): located in, HDA PMID:22923678; HDA PMID:28887381
- BGAL4: located in, HDA PMID:28887381
- AT5G19230: located in, HDA PMID:28887381
- AT5G14030: located in, HDA PMID:28887381
- AT5G39850: located in, HDA PMID:28887381
- ASE1: located in, HDA PMID:21908688
- CRY3: located in, HDA PMID:28887381
- CPN20: located in, HDA PMID:22923678; HDA PMID:28887381
- SSR16: located in, IDA PMID:18453549; IEA
- AT5G40810: located in, HDA PMID:28887381
- ATP5: located in, HDA PMID:28887381
- rpl22: located in, HDA PMID:28887381
- UGP2: located in, HDA PMID:28887381
- AT1G25375: located in, HDA PMID:22923678
- AT5G16730: located in, HDA PMID:28887381
- AT3G60590: located in, HDA PMID:22923678
- OMT1: located in, HDA PMID:28887381
- FRO1: located in, HDA PMID:28887381
- FIB1: located in, HDA PMID:28887381
- DL1: located in, HDA PMID:28887381
- AT3G19680: located in, HDA PMID:21908688
- AT5G62350: located in, HDA PMID:28887381
- TRP1: located in, HDA PMID:22923678
- MT-CYB: located in, HDA PMID:28887381
- atpE: located in, HDA PMID:28887381
- AT2G42770: located in, HDA PMID:22923678
- AT5G13560: located in, HDA PMID:28887381
- AT5G54940: located in, HDA PMID:28887381
- SIGF: located in, IDA PMID:10984613; IDA PMID:20088902
- rps11: located in, HDA PMID:28887381
- AT5G06810: located in, HDA PMID:21908688
- NdhU: located in, HDA PMID:28887381
- J2: located in, HDA PMID:28887381
- BCB: located in, HDA PMID:28887381
- TRXF2: located in, HDA PMID:28887381
- AT5G57290: located in, HDA PMID:28887381
- DHAR3: located in, HDA PMID:28887381
- GMD1: located in, HDA PMID:28887381
- AT3G09700 (Chaperone DnaJ-domain superfamily protein): located in, IDA PMID:36438081; IEA
- AT3G45930: located in, HDA PMID:28887381
- ATMAP65-6: located in, HDA PMID:15469496
- CRL: located in, HDA PMID:28887381
- FPS1: located in, HDA PMID:28887381
- BGLU24: located in, HDA PMID:28887381
- EMB1241: located in, HDA PMID:28887381
- TLP3: located in, IDA PMID:22751378; IEA
- IMD3: located in, IDA PMID:19542295; ISS PMID:15849421
- AT5G56940: located in, IDA PMID:18453549; IEA
- AT5G21222: located in, HDA PMID:28887381
- AT2G28430: located in, HDA PMID:22923678
- PGM: located in, HDA PMID:21908688
- BPA1: located in, HDA PMID:28887381
- AT3G52230: located in, HDA PMID:22923678
- YKT61: located in, HDA PMID:28887381
- ENH1 (rubredoxin family protein): located in, HDA PMID:28887381
- LHCB3: located in, HDA PMID:28887381
- AT5G03900 (Iron-sulfur cluster biosynthesis family protein): located in, HDA PMID:22923678
- AT5G12040: located in, HDA PMID:28887381
- AT3G58700: located in, HDA PMID:28887381
- AT5G67510: located in, HDA PMID:28887381
- ndhI: located in, HDA PMID:28887381
- RPH1: located in, IDA PMID:19170932
- AT5G20950: located in, HDA PMID:28887381
- UXS3: located in, HDA PMID:28887381
- CLPR4: located in, HDA PMID:22923678
- ACS (acetyl-CoA synthetase): located in, IDA PMID:31874860
- LOX1: located in, IDA PMID:22474183
- AT5G45510 (Leucine-rich repeat (LRR) family protein): located in, HDA PMID:28887381
- UAH: located in, HDA PMID:28887381
- psaA: located in, HDA PMID:28887381
- AT5G50640: located in, HDA PMID:28887381
- EDS16: is active in, IBA | located in, IDA PMID:18451262; IEA; ISS PMID:11734859
- AT5G52420 (uncharacterized protein): located in, HDA PMID:28887381
- NACA3: located in, HDA PMID:28887381
- RABH1a: located in, HDA PMID:28887381
- emb1211: located in, HDA PMID:22923678; HDA PMID:28887381
- GGPS1: located in, IDA PMID:27707890
- emb2746: located in, HDA PMID:28887381
- TAAC: located in, HDA PMID:22923678
- NF-YC4: located in, HDA PMID:28887381
- ALD1 (AGD2-like defense response protein 1): located in, IDA PMID:28330936
- HIR1: located in, HDA PMID:28887381
- AT5G58090: located in, HDA PMID:28887381
- VDAC3: located in, HDA PMID:28887381
- AT5G36160: located in, HDA PMID:28887381
- MSH1: located in, IDA PMID:26584715
- AT5G59840 (Ras-related small GTP-binding family protein): located in, HDA PMID:28887381
- atpB: located in, HDA PMID:28887381; IEA
- VAR1: located in, HDA PMID:28887381
- AT5G13200: located in, HDA PMID:28887381
- psbB: located in, HDA PMID:28887381
- AT5G49900: located in, HDA PMID:28887381
- TOC34: located in, HDA PMID:22923678
- AT5G19510: located in, HDA PMID:28887381
- AT5G56670: located in, HDA PMID:28887381
- NF-YB2: located in, HDA PMID:28887381
- AT5G28500: located in, HDA PMID:28887381
- PAF1: located in, HDA PMID:28887381
- AT5G44020: located in, HDA PMID:28887381
- NTT1: located in, HDA PMID:22923678
- ORG4: located in, HDA PMID:22923678
- RUS1: located in, HDA PMID:22923678
- PDE345: located in, HDA PMID:22923678
- PYD1: located in, IDA PMID:19413687
- NHX1: located in, HDA PMID:28887381
- PGI1: located in, ISS PMID:10806248
- HSP81-2: located in, HDA PMID:28887381
- CIP1: located in, HDA PMID:28887381
- AT5G53140: located in, HDA PMID:28887381
- TIL: located in, HDA PMID:28887381
- rps2: located in, HDA PMID:28887381
- CR88: located in, HDA PMID:22923678
- FUM2: located in, HDA PMID:28887381
- atpA (ATP synthase CF1 alpha subunit): located in, HDA PMID:28887381; IEA
- AT5G20080: located in, HDA PMID:28887381
- AT5G59970: located in, HDA PMID:28887381
- AT5G60460: located in, HDA PMID:28887381
- AT5G36790: located in, HDA PMID:28887381
- EMB2024: located in, IDA PMID:23621281
- PDCB1: located in, HDA PMID:28887381
- AT5G66530: located in, HDA PMID:28887381
- AT4G21170: located in, HDA PMID:21908688
- FTSZ1-1: located in, HDA PMID:28887381
- NSP5: located in, HDA PMID:28887381
- PAD2: located in, HDA PMID:28887381
- AT5G63620: located in, HDA PMID:28887381
- AT5G58800: located in, HDA PMID:28887381
- AT5G35680: located in, HDA PMID:28887381
- AT5G15910: located in, HDA PMID:28887381
- ETFBETA: located in, HDA PMID:28887381
- AT5G55050: located in, HDA PMID:28887381
- GLN1;4: located in, HDA PMID:28887381
- atpF: located in, HDA PMID:28887381
- PHB4: located in, IDA PMID:36438081
- AT5G09270: located in, HDA PMID:22923678
- EMB1467: located in, HDA PMID:28887381
- AT5G60980 (Nuclear transport factor 2 (NTF2) family protein with RNA binding (RRM-RBD-RNP motifs) domain-containing protein): located in, HDA PMID:28887381
- FKBP13: located in, HDA PMID:28887381
- AT2G44640: located in, HDA PMID:22923678
- AT5G53330: located in, HDA PMID:28887381
- FAP1: located in, HDA PMID:22923678
- HOT5: located in, HDA PMID:28887381
- PSP (3-phosphoserine phosphatase): located in, IDA PMID:30787133
- AT5G13030: located in, HDA PMID:28887381
- GDH1: located in, HDA PMID:28887381
- AT5G25265: located in, HDA PMID:28887381
- AT3G63390: located in, HDA PMID:22923678
- AT5G65220: located in, HDA PMID:28887381
- FDH: located in, HDA PMID:28887381
- TIF3B1: located in, HDA PMID:28887381
- RER1: located in, HDA PMID:22923678; HDA PMID:28887381
- RBCS1B: located in, HDA PMID:28887381
- RBCS3B: located in, HDA PMID:28887381
- AT5G62300: located in, HDA PMID:28887381
- AT5G59613: located in, HDA PMID:28887381
- AT2G16800: located in, IDA PMID:32306898
- PCB2: located in, HDA PMID:28887381
- AT5G25450: located in, HDA PMID:28887381
- psbA: located in, HDA PMID:28887381
- FTSH12: located in, HDA PMID:22923678
- MAKR1: is active in, IBA | located in, IDA PMID:26296798
- AT5G17610: located in, HDA PMID:28887381
- TOM22-V: located in, HDA PMID:28887381
- IPT1: located in, IDA PMID:14726522
- Tic20-II: located in, HDA PMID:22923678
- PDV2: located in, HDA PMID:22923678
- AT5G24490: located in, HDA PMID:28887381
- RAD23D: located in, HDA PMID:28887381
- AT5G56260: located in, HDA PMID:28887381
- UBQ9: located in, HDA PMID:28887381
- CB5-D: located in, HDA PMID:28887381
- AT5G47210: located in, HDA PMID:28887381
- AT5G52810: located in, IDA PMID:28330936
- DiT1 (dicarboxylate transporter 1): located in, HDA PMID:22923678; HDA PMID:28887381
- AT5G53650: located in, HDA PMID:28887381
- PYD2: located in, HDA PMID:28887381
- cox2: located in, HDA PMID:28887381
- MORF4: located in, HDA PMID:28887381
- AT5G48760: located in, HDA PMID:28887381
- AT5G16660: located in, HDA PMID:22923678; HDA PMID:28887381
- AT5G67630: located in, HDA PMID:28887381
- AT5G20890: located in, HDA PMID:28887381
- AT5G25260: located in, HDA PMID:28887381
- AT5G47700: located in, HDA PMID:28887381
- AT1G08530: located in, HDA PMID:22923678
- AT1G78620: located in, HDA PMID:22923678
- LCD1 (reticulata-like protein, putative (DUF3411)): located in, HDA PMID:22923678
- AT5G36210: located in, HDA PMID:28887381
- RABA4a: located in, HDA PMID:28887381
- PPOX: located in, HDA PMID:28887381
- AT5G25070: located in, HDA PMID:28887381
- AT1G24360: located in, HDA PMID:22923678; IEA
- Mfl1: located in, HDA PMID:22923678; HDA PMID:28887381
- AT2G43630: located in, HDA PMID:22923678
- AT5G49780: located in, HDA PMID:28887381
- AT5G65840: located in, HDA PMID:28887381
- AT5G16470: located in, HDA PMID:28887381
- PDR2 (phosphate deficiency response 2): located in, HDA PMID:28887381
- AT1G55930: located in, HDA PMID:22923678
- ycf2: located in, HDA PMID:28887381
- TOC120: located in, HDA PMID:22923678
- PDF1B: located in, HDA PMID:28887381
- ABCB25 (ABC transporter of the mitochondrion 3): located in, HDA PMID:28887381
- HCF136: located in, HDA PMID:28887381
- AT5G39570: located in, HDA PMID:28887381
- AT5G16960: located in, HDA PMID:28887381
- CFM3B: located in, IDA PMID:32143506; IEA
- AT5G42960: located in, HDA PMID:22923678; HDA PMID:28887381
- HST: located in, HDA PMID:22923678
- rpl20: located in, HDA PMID:28887381
- ADF3: located in, HDA PMID:28887381
- AT5G46630: located in, HDA PMID:28887381
- AT5G24940: located in, HDA PMID:28887381
- AT5G42190: located in, HDA PMID:28887381
- AT5G57200: located in, HDA PMID:28887381
- GME: located in, HDA PMID:28887381
- GSR 1: located in, HDA PMID:28887381
- AT1G01080: located in, HDA PMID:28887381
- AT5G16060: located in, HDA PMID:28887381
- HIS4: located in, HDA PMID:28887381
- AT3G08640: located in, HDA PMID:22923678
- THIC: located in, IDA PMID:18332905
- AT5G19760: located in, HDA PMID:28887381
- AT5G42850: located in, HDA PMID:28887381
- PEX5: located in, HDA PMID:28887381
- AT5G26830: located in, HDA PMID:28887381
- TRA2: located in, HDA PMID:22923678
- HIPL2: located in, HDA PMID:28887381
- AT4G24830: located in, HDA PMID:22923678
- AT5G40080: located in, HDA PMID:28887381
- AT5G14920: located in, HDA PMID:28887381
- AT5G48790 (LOW PSII ACCUMULATION protein (DUF1995)): located in, HDA PMID:28887381
- PEX14: located in, HDA PMID:28887381
- CAC3: located in, HDA PMID:22923678
- EXO84B (exocyst complex component 84B): located in, HDA PMID:28887381
- SUS2: colocalizes with, IDA PMID:18701523
- AT1G32160: is active in, IBA | located in, IDA PMID:35065075
- GSTT1: located in, HDA PMID:28887381
- AT5G62200: located in, HDA PMID:28887381
- SRG3: located in, IDA PMID:21323773
- CCD7: located in, IDA PMID:16507088
- ALDH3H1 (aldehyde dehydrogenase 3H1): located in, ISS PMID:11849595
- AT-HF: located in, HDA PMID:22923678
- EMB3144: located in, HDA PMID:22923678; HDA PMID:28887381
- MUM2: located in, HDA PMID:28887381
- AT5G16300: located in, HDA PMID:28887381
- AT5G64030: located in, HDA PMID:28887381
- AT5G65360: located in, HDA PMID:28887381
- HTR11: located in, HDA PMID:28887381
- AT5G16090: located in, HDA PMID:28887381
- AT5G41770: located in, HDA PMID:28887381
- ANTR2: located in, IDA PMID:18086223
- NCLPP7: located in, HDA PMID:28887381
- IIL1: located in, HDA PMID:22923678
- AT4G08790 (Nitrilase/cyanide hydratase and apolipoprotein N-acyltransferase family protein): located in, HDA PMID:21908688
- SHM2: located in, HDA PMID:28887381
- rps14: located in, HDA PMID:28887381
- OEP37 (chloroplast outer envelope protein 37): located in, HDA PMID:22923678
- CM1: located in, TAS PMID:8224252
- AT5G52940: located in, IDA PMID:30938771
- FAAH: located in, HDA PMID:28887381
- AT5G19240: located in, HDA PMID:28887381
- NADP-ME3: located in, HDA PMID:28887381
- XYP1: located in, HDA PMID:28887381
- AT3G52960: located in, HDA PMID:22923678
- AT5G57655: located in, HDA PMID:28887381
- TIM8: located in, HDA PMID:28887381
- AT5G52840: located in, HDA PMID:28887381
- psbC: located in, HDA PMID:28887381; IEA
- RPT6A: located in, HDA PMID:28887381
- MGT10: located in, HDA PMID:28887381
- AT1G64850 (Calcium-binding EF hand family protein): located in, HDA PMID:22923678
- HSP93-III: located in, HDA PMID:22923678
- TIC40: located in, HDA PMID:28887381
- UPP: located in, IDA PMID:19563437
- AT5G14910 (Heavy metal transport/detoxification superfamily protein): located in, HDA PMID:28887381
- AT5G45990: located in, HDA PMID:28887381
- PYRD: located in, HDA PMID:28887381
- AT5G24710: located in, HDA PMID:28887381
- AT5G66950: located in, HDA PMID:21908688
- PHR1: located in, IDA PMID:35065075
- CYP71B13: located in, HDA PMID:28887381
- AT5G65750 (2-oxoglutarate dehydrogenase, E1 component): located in, HDA PMID:28887381
- MDH: located in, HDA PMID:22923678
- AT5G37475: located in, HDA PMID:28887381
- IPMI2: located in, IDA PMID:19542295; IDA PMID:32612621; IEA
- AT5G23890: located in, HDA PMID:22923678; HDA PMID:28887381
- APG1: located in, HDA PMID:22923678
- CRR42: located in, HDA PMID:28887381
- EMB1144 (chorismate synthase, putative / 5-enolpyruvylshikimate-3-phosphate phospholyase): located in, HDA PMID:22923678
- TOC64-III: located in, HDA PMID:22923678
- AT3G02900: located in, HDA PMID:22923678
- PSBO1: located in, HDA PMID:28887381
- MGD1: located in, HDA PMID:22923678
- FATB: located in, TAS PMID:15531590

Identifier: GO:0009536
Parent terms: is a intracellular membrane-bounded organelle; part of cytoplasm
Child terms with annotated genes: plastid-encoded plastid RNA polymerase complex (12); amyloplast (16); chloroplast (5239); chromoplast (6); etioplast (8); leucoplast (1); plastid envelope (1027); plastid stroma (822); proplastid (1); plastid thylakoid (539); starch grain (8)
